microRNA: gga-miR-6637-3p
Species: Gallus gallus
Database: miRDB v6.0
Method: targets predicted by MirTarget, scored from 50 to 100; a score above 80 is most likely real

Predicted targets, score 80 to 90 (27):
- LDHA (lactate dehydrogenase A)
- SPATA7 (spermatogenesis associated 7)
- PFKFB4 (6-phosphofructo-2-kinase/fructose-2,6-biphosphatase 4)
- LEF1 (lymphoid enhancer binding factor 1)
- PIH1D2 (PIH1 domain containing 2)
- KCNQ2 (potassium voltage-gated channel subfamily Q member 2)
- MITF (melanocyte inducing transcription factor)
- INO80D (INO80 complex subunit D)
- GJA5 (gap junction protein alpha 5)
- NR2C2 (nuclear receptor subfamily 2 group C member 2)
- GGT7 (gamma-glutamyltransferase 7)
- ANGPT2 (angiopoietin 2)
- PTBP1 (polypyrimidine tract binding protein 1)
- CAPN10 (calpain 10)
- TNFSF15 (tumor necrosis factor superfamily member 15)
- USP3 (ubiquitin specific peptidase 3)
- UBR2 (ubiquitin protein ligase E3 component n-recognin 2)
- SPRED1 (sprouty related EVH1 domain containing 1)
- LOC101747995 (lymphocyte antigen 6E-like)
- MYL3 (myosin, light chain 3, alkali; ventricular, skeletal, slow)
- LOC426456 (uncharacterized LOC426456)
- CKAP5 (cytoskeleton associated protein 5)
- PPM1A (protein phosphatase, Mg2+/Mn2+ dependent 1A)
- TRABD2B (TraB domain containing 2B)
- SHISA6 (shisa family member 6)
- CDH17 (cadherin 17)
- ZMYM4 (zinc finger MYM-type containing 4)

Predicted targets, score 90 to 100 (8):
STUM, ADIPOQ, SWSAP1, ABL1, UBE2N, HMGCS1, GATC, CERS3

Transcript models since retired from RefSeq, score 80 or more (5):
- XM_004934392
- XM_015276846
- XM_015287032
- XM_015290337
- XM_015295941
